# MP_DELAYED_HEART_DEVELOPMENT

Organism: Mus musculus
Source: MSigDB 2026.2.Mm, Mammalian Phenotype Ontology

late onset of the induction and/or differentiation of the heart

Members (32):
- Actc1 (actin, alpha, cardiac muscle 1)
- Adam10 (a disintegrin and metallopeptidase domain 10)
- Angpt1 (angiopoietin 1)
- Bmp2 (bone morphogenetic protein 2)
- Ccdc160 (coiled-coil domain containing 160)
- Ccm2 (cerebral cavernous malformation 2)
- Cdh5 (cadherin 5)
- Cflar (CASP8 and FADD-like apoptosis regulator)
- Csde1 (cold shock domain containing E1, RNA binding)
- Egln1 (egl-9 family hypoxia-inducible factor 1)
- Ep300 (E1A binding protein p300)
- Fhod3 (formin homology 2 domain containing 3)
- Foxa2 (forkhead box A2)
- Foxo1 (forkhead box O1)
- Gata4 (GATA binding protein 4)
- Kif3a (kinesin family member 3A)
- Mecr (mitochondrial trans-2-enoyl-CoA reductase)
- Nkx2-5 (NK2 homeobox 5)
- Nodal (nodal growth differentiation factor)
- Pkn2 (protein kinase N2)
- Ptk2 (PTK2 protein tyrosine kinase 2)
- Ptprj (protein tyrosine phosphatase receptor type J)
- Rps6ka6 (ribosomal protein S6 kinase A6)
- Ryr1 (ryanodine receptor 1, skeletal muscle)
- Smad5 (SMAD family member 5)
- Sumo2 (small ubiquitin-like modifier 2)
- T (brachyury, T-box transcription factor T)
- Tal1 (T cell acute lymphocytic leukemia 1)
- Tbx3 (T-box 3)
- Tmem70 (transmembrane protein 70)
- Vcl (vinculin)
- Vegfa (vascular endothelial growth factor A)

Exact source: MP:0012082
